Organism: Arabidopsis thaliana
Source: miEAA, miRBase Pubmed precursor

microRNAs (3):
ath-MIR447c, ath-MIR447b, ath-MIR447a

microRNA set: 15851028
